# melanoma

Organism: Mus musculus
Source: Alliance of Genome Resources disease annotations
Evidence codes: IEA electronic annotation; TAS traceable author statement

A cell type cancer that has material basis in abnormally proliferating cells derives from melanocytes which are found in skin, the bowel and the eye.

Associated genes (84):
- Vdr (vitamin D (1,25-dihydroxyvitamin D3) receptor): implicated via orthology, IEA based on VDR (Hsa)
- Myo5a (myosin VA): implicated via orthology, IEA based on MYO4 (Sce)
- Ercc5 (excision repair cross-complementing rodent repair deficiency, complementation group 5): implicated via orthology, IEA based on ERCC5 (Hsa)
- Antxr1 (anthrax toxin receptor 1): implicated via orthology, IEA based on ANTXR1 (Hsa)
- Cdkn2a (cyclin dependent kinase inhibitor 2A): implicated via orthology, IEA based on CDKN2A (Hsa)
- Fas (Fas cell surface death receptor): implicated via orthology, IEA based on FAS (Hsa)
- Cd40 (CD40 antigen): implicated via orthology, IEA based on CD40 (Hsa)
- Ikbkb (inhibitor of kappaB kinase beta): implicated via orthology, IEA based on IKBKB (Hsa)
- Bmp4 (bone morphogenetic protein 4): implicated via orthology, IEA based on BMP4 (Hsa)
- Mapk1 (mitogen-activated protein kinase 1): implicated via orthology, IEA based on MAPK1 (Hsa)
- Mc1r (melanocortin 1 receptor): implicated via orthology, IEA based on MC1R (Hsa)
- Braf (B-Raf proto-oncogene, serine/threonine kinase): implicated, TAS (Braf<tm1Cpri>) PMID:19345328 | implicated via orthology, IEA based on BRAF (Hsa)
- Sox2 (SRY (sex determining region Y)-box 2): marker via orthology, IEA based on SOX2 (Hsa)
- Ercc2 (excision repair cross-complementing rodent repair deficiency, complementation group 2): implicated via orthology, IEA based on ERCC2 (Hsa)
- Ass1 (argininosuccinate synthetase 1): implicated via orthology, IEA based on ASS1 (Hsa)
- Ggt1 (gamma-glutamyltransferase 1): marker via orthology, IEA based on GGT1 (Hsa)
- Icam1 (intercellular adhesion molecule 1): marker via orthology, IEA based on ICAM1 (Hsa)
- Kit (Kit proto-oncogene receptor tyrosine kinase): marker via orthology, IEA based on KIT (Hsa)
- Kdr (kinase insert domain protein receptor): marker via orthology, IEA based on KDR (Hsa)
- Tert (telomerase reverse transcriptase): marker via orthology, IEA based on TERT (Hsa)
- Nras (Nras proto-oncogene, GTPase): implicated via orthology, IEA based on NRAS (Hsa)
- Rhob (ras homolog family member B): implicated via orthology, IEA based on Rhob (Rno)
- Ier2 (immediate early response 2): marker via orthology, IEA based on IER2 (Hsa)
- Nfkbia (nuclear factor of kappa light polypeptide gene enhancer in B cells inhibitor, alpha): implicated via orthology, IEA based on NFKBIA (Hsa)
- Atrx (ATRX, chromatin remodeler): marker via orthology, IEA based on ATRX (Hsa)
- Fasl (Fas ligand): implicated via orthology, IEA based on FASLG (Hsa)
- Acss1 (acyl-CoA synthetase short-chain family member 1): implicated via orthology, IEA based on ACSS1 (Hsa)
- Il2 (interleukin 2): implicated via orthology, IEA based on IL2 (Hsa)
- Gper1 (G protein-coupled estrogen receptor 1): marker via orthology, IEA based on GPER1 (Hsa)
- Cdkn1a (cyclin dependent kinase inhibitor 1A): marker via orthology, IEA based on CDKN1A (Hsa)
- Bcl2l1 (BCL2-like 1): marker via orthology, IEA based on BCL2L1 (Hsa)
- Flt1 (FMS-like tyrosine kinase 1): marker via orthology, IEA based on FLT1 (Hsa)
- Esr1 (estrogen receptor 1 (alpha)): marker via orthology, IEA based on ESR1 (Hsa)
- Ehmt2 (euchromatic histone lysine N-methyltransferase 2): marker via orthology, IEA based on EHMT2 (Hsa)
- Setdb1 (SET domain, bifurcated 1): marker via orthology, IEA based on SETDB1 (Hsa)
- Brd4 (bromodomain containing 4): marker via orthology, IEA based on BRD4 (Hsa)
- Mgmt (O-6-methylguanine-DNA methyltransferase): marker via orthology, IEA based on Mgmt (Rno)
- Junb (jun B proto-oncogene, AP-1 transcription factor subunit): implicated via orthology, IEA based on JUNB (Hsa)
- Rnaset2a (ribonuclease T2A): implicated via orthology, IEA based on RNASET2 (Hsa)
- Eln (elastin): marker via orthology, IEA based on ELN (Hsa)
- Rap1gap (Rap1 GTPase-activating protein): marker via orthology, IEA based on RAP1GAP (Hsa)
- Stn1 (STN1, CST complex subunit): implicated via orthology, IEA based on STN1 (Hsa)
- Kdm7a (lysine (K)-specific demethylase 7A): implicated via orthology, IEA based on KDM7A (Hsa)
- Brd2 (bromodomain containing 2): marker via orthology, IEA based on BRD2 (Hsa)
- Acss2 (acyl-CoA synthetase short-chain family member 2): implicated via orthology, IEA based on ACSS2 (Hsa)
- H2-Aa (histocompatibility 2, class II antigen A, alpha): implicated via orthology, IEA based on HLA-DQA1 (Hsa)
- Cav1 (caveolin 1, caveolae protein): marker via orthology, IEA based on CAV1 (Hsa)
- Arpc2 (actin related protein 2/3 complex, subunit 2): marker via orthology, IEA based on ARPC2 (Hsa)
- Trappc1 (trafficking protein particle complex 1): implicated via orthology, IEA based on BET5 (Sce)
- Il1rn (interleukin 1 receptor antagonist): implicated via orthology, IEA based on IL1RN (Hsa)
- Ppargc1a (peroxisome proliferative activated receptor, gamma, coactivator 1 alpha): marker via orthology, IEA based on PPARGC1A (Hsa)
- Myo5b (myosin VB): implicated via orthology, IEA based on MYO4 (Sce)
- Brca2 (breast cancer 2, early onset): implicated via orthology, IEA based on BRCA2 (Hsa)
- Ctla4 (cytotoxic T-lymphocyte-associated protein 4): implicated via orthology, IEA based on CTLA4 (Hsa)
- Naf1 (nuclear assembly factor 1 ribonucleoprotein): implicated via orthology, IEA based on NAF1 (Hsa)
- Nfkb1 (nuclear factor of kappa light polypeptide gene enhancer in B cells 1, p105): implicated via orthology, IEA based on NFKB1 (Hsa)
- Rtel1 (regulator of telomere elongation helicase 1): implicated via orthology, IEA based on RTEL1 (Hsa)
- Sod2 (superoxide dismutase 2, mitochondrial): marker via orthology, IEA based on SOD2 (Hsa)
- Trp53 (transformation related protein 53): implicated via orthology, IEA based on TP53 (Hsa), tp53 (Dre)
- Cdc20 (cell division cycle 20): implicated via orthology, IEA based on CDC20 (Sce)
- Cat (catalase): implicated via orthology, IEA based on CAT (Hsa)
- Gstp1 (glutathione S-transferase, pi 1): implicated via orthology, IEA based on GSTP1 (Hsa)
- Esr2 (estrogen receptor 2 (beta)): marker via orthology, IEA based on ESR2 (Hsa)
- Tlr4 (toll-like receptor 4): implicated via orthology, IEA based on TLR4 (Hsa)
- Nuf2 (NUF2, NDC80 kinetochore complex component): marker via orthology, IEA based on NUF2 (Hsa)
- Bcl2 (B cell leukemia/lymphoma 2): marker via orthology, IEA based on BCL2 (Hsa)
- Cdkn2b (cyclin dependent kinase inhibitor 2B): implicated via orthology, IEA based on CDKN2A (Hsa)
- Il1b (interleukin 1 beta): implicated via orthology, IEA based on IL1B (Hsa)
- Galc (galactosylceramidase): implicated via orthology, IEA based on galcb (Dre)
- Gstp2 (glutathione S-transferase, pi 2): implicated via orthology, IEA based on GSTP1 (Hsa)
- Chi3l1 (chitinase 3 like 1): marker via orthology, IEA based on CHI3L1 (Hsa)
- Mitf (melanogenesis associated transcription factor): marker via orthology, IEA based on MITF (Hsa)
- Lta (lymphotoxin A): marker via orthology, IEA based on LTA (Hsa)
- Lrp1b (low density lipoprotein-related protein 1B): implicated via orthology, IEA based on LRP1B (Hsa)
- Ret (ret proto-oncogene): implicated via orthology, IEA based on RET (Hsa)
- Kdm2a (lysine (K)-specific demethylase 2A): implicated via orthology, IEA based on kdm2aa (Dre)
- Vegfa (vascular endothelial growth factor A): marker via orthology, IEA based on VEGFA (Hsa)
- Pramel13 (PRAME like 13): marker via orthology, IEA based on PRAME (Hsa)
- Ctns (cystinosis, nephropathic): implicated via orthology, IEA based on ERS1 (Sce)
- Rnaset2b (ribonuclease T2B): implicated via orthology, IEA based on RNASET2 (Hsa)
- Myo5c (myosin VC): implicated via orthology, IEA based on MYO4 (Sce)
- Ager (advanced glycosylation end product-specific receptor): implicated via orthology, IEA based on AGER (Hsa)
- Tyr (tyrosinase): marker via orthology, IEA based on TYR (Hsa) | implicated via orthology, IEA based on TYR (Hsa)
- Gstp3 (glutathione S-transferase pi 3): implicated via orthology, IEA based on GSTP1 (Hsa)

Further genes annotated to more specific terms (72):
H2-M10.4, Dnmt3b, H2-D1, Eif1ad16, Mcam, Serpine1, Igf1, Gstm3, Eif1ad7, Stk11, Hif1a, Eif1ad3, Eif1ad19, Gstm1, H2-Q1, Aff4, Pdcd4, Gnaq, Chaf1b, Eif1ad8, Eml1, Kdm5b, Eif1ax, H2-M2, Pot1b,
Eif1ad14, Eif1ad2, Eif1ad18, Cdk4, Oca2, H2-M3, Fancd2, H2-Q6, Eif1ad11, Ctcf, Agt, H2-K1, Eif1ad4, Mmp1a, Ccl2, H2-M10.2, H2-Q4, Eif1ad17, Mmp1b, H2-Q7, H2-Q10, H2-Q8, Gstt1, H2-L, Stat3,
Eif1ad12, Grm1, H2-Q2, Arhgap44, Eif1ad15, Ccl12, H2-M10.1, Gstm2, Mmp2, Eif1ad6, Bap1, Eif1ad13, Eif1a, Mmp9, Fanca, Pot1a, Crp, Ddr1, Xrcc3, Gstm6, H2-T23, Mbd4

Identifier: DOID:1909
Synonyms: Malignant Melanoma; malignant melanomas; Malignant Melanoma, Somatic; melanomas; naevocarcinoma
Parent terms: is a cell type cancer; is a Nevi and Melanomas
Child terms with annotated genes: melanoma and neural system tumor syndrome (2); uveal melanoma (47); familial melanoma (11); skin melanoma (43)
